magnesium ion binding
Schizosaccharomyces pombe, Gene Ontology annotations

Binding to a magnesium (Mg) ion.

Identifier: GO:0000287
Synonyms: magnesium binding; Mg binding
Parent terms: is a metal ion binding
Aspect: molecular function
Evidence codes: IBA biological aspect of ancestor; IC inferred by curator; IDA direct assay; IEA electronic annotation; ISM sequence model; ISS sequence or structural similarity; TAS traceable author statement

Genes annotated directly (16):
- sup35 (eRF3-like class 2 translation release factor sup35): enables, IC (has input ChEBI:18420) PMID:15099522
- uba1 (ubiquitin-activating enzyme E1): enables, IDA PMID:23416107
- ned1 (lipin, phosphatidate phosphatase Ned1): enables, ISM
- exo2 (exonuclease II Exo2): enables, IDA PMID:1637812
- dut1 (deoxyuridine 5'-triphosphate nucleotidohydrolase): enables, IEA; IBA
- sry1 (serine racemase Sry1): enables, IDA PMID:19640845; IBA
- cdc123 (translation initiation factor eIF2 assembly protein): enables, IDA PMID:26211610; IDA PMID:37507029
- frs2 (phenylalanine--tRNA (Phe) ligase alpha subunit Frs2): enables, ISS
- cki1 (serine/threonine protein kinase (CK1 family) Cki1): enables, IDA PMID:7889932
- erg12 (mevalonate kinase Erg12): enables, ISS
- ser2 (phosphoserine phosphatase Ser2): enables, ISS; IBA
- cid1 (terminal uridylyltransferase Cid1): enables, IDA PMID:22608966
- gsa1 (glutathione synthetase large and small subunit Gsa1): enables, ISS
- ceo2 (inorganic diphosphatase): enables, IEA; ISS
- dcp2 (mRNA-decapping complex catalytic subunit Dcp2): enables, TAS PMID:16341225
- frs1 (phenylalanine--tRNA (Phe) ligase beta subunit Frs1): enables, IEA; ISS

Genes annotated directly: enables, IEA (40):
- ade2 (adenylosuccinate synthetase Ade2)
- cyr1 (adenylate cyclase)
- dnf1 (P-type ATPase)
- dnf2 (phospholipid-transporting ATPase)
- eno101 (enolase)
- eno102 (enolase)
- fas2 (fatty acid synthase alpha subunit Fas2)
- hac1 (2-hydroxyacyl-CoA lyase Hac1)
- his1 (ATP phosphoribosyltransferase)
- idh1 (isocitrate dehydrogenase (NAD(+)) Idh1)
- idh2 (isocitrate dehydrogenase (NAD(+)) Idh2)
- idp1 (isocitrate dehydrogenase Idp1)
- ilv1 (acetolactate synthase catalytic subunit)
- ipp1 (inorganic pyrophosphatase)
- isn1 (IMP 5'-nucleotidase)
- leu1 (3-isopropylmalate dehydrogenase)
- lsc2 (succinate-CoA ligase beta subunit Lsc2)
- lys12 (homoisocitrate dehydrogenase Lys12)
- lys7 (alpha-aminoadipate reductase phosphopantetheinyl transferase Lys7)
- mtg2 (GTPase Mtg2)
- neo1 (flippase Neo1)
- pcd1 (coenzyme A diphosphatase)
- pdc101 (pyruvate decarboxylase)
- pdc102 (pyruvate decarboxylase)
- pdc201 (pyruvate decarboxylase)
- pdc202 (pyruvate decarboxylase)
- pgm2 (phosphoglucomutase)
- ppt2 (holo-)
- prs5 (ribose-phosphate pyrophosphokinase Prs5)
- pyk1 (pyruvate kinase)
- rad2 (FEN-1 endonuclease Rad2)
- rnh1 (ribonuclease H Rnh1)
- SPOM_SPAC13C5.05C (N-acetylglucosamine-phosphate mutase)
- SPOM_SPAC4A8.14 (ribose-phosphate pyrophosphokinase)
- SPOM_SPAC4F10.16C (P-type ATPase)
- SPOM_SPBC887.12 (P-type ATPase)
- SPOM_SPCC1620.06C (ribose-phosphate pyrophosphokinase)
- thg1 (tRNA guanylyltransferase)
- thi4 (bifunctional thiamine-phosphate dipyrophosphorylase/hydroxyethylthiazole kinase)
- utr4 (methionine salvage haloacid dehalogenase-like hydrolase)

Genes annotated directly: enables, IBA (4):
ecm31 odr1 ptf1 SPOM_SPAC25B8.12C
